Organism: Homo sapiens
Source: Harmonizome dataset CTD Gene-Chemical Interactions
Set type: chemical
Association: gene-chemical associations by manual literature curation
Measurement: association by literature curation

Genes (12):
ARC, PRL, SLC6A4, KCNH2, CAT, CTNNB1, ABCB1, MAPK1, CYP2C19, MAPK3, CYP2D6, AKT1

Gene set: venlafaxine
A tertiary amino compound that is N,N-dimethylethanamine substituted at position 1 by a 1-hydroxycyclohexyl and 4-methoxyphenyl group. (Chemical Entities of Biological Interest Ontology, CHEBI_9943)
Link: http://ctdbase.org/detail.go?type=chem&acc=C047426
